GO term: snRNA binding
Species: Schizosaccharomyces pombe
Database: Gene Ontology annotations
Description: Binding to a small nuclear RNA (snRNA).
Identifier: GO:0017069
Synonyms: small nuclear RNA binding
Parent terms: is a RNA binding
Child terms with annotated genes: U6 snRNA binding (5); U1 snRNA binding (3); U2 snRNA binding (10); U4 snRNA binding (1); U5 snRNA binding (2)
Aspect: molecular function
Evidence codes: IBA biological aspect of ancestor; ISO sequence orthology

Genes annotated directly (2):
- bmc1 (Bin3 family regulator): enables, IBA
- prp24 (RNA-binding protein Prp24): enables, ISO

Further genes annotated to more specific terms (18):
cwf10 cwf2 cwf5 lea1 lsm2 lsm3 lsm4 lsm5 lsm6 lsm7 lsm8 msl1 prp12 rna4 spp42 usp101 usp102 usp103
